Noncirrhotic Portal Hypertension 1
Rattus norvegicus, Rat Genome Database disease ontology annotations

An autosomal recessive disorder characterized by onset of portal hypertension associated with hepatosplenomegaly in the first or second decades of life, in the absence of cirrhosis, known extrahepatic diseases, or splanchnic venous thrombosis. Caused by homozygous mutation in the DGUOK gene on chromosome 2p13. (OMIM)

Identifier: DOID:9001065
Synonyms: NCPH1
Parent terms: is a portal hypertension
Evidence codes: ISO sequence orthology

Genes annotated directly (1):
- Dguok (deoxyguanosine kinase): ISO from OMIM; ISO from ClinVar PMID:12205643
